GO term: troponin complex
Species: Sus scrofa
Database: Gene Ontology annotations
Description: A complex of accessory proteins (typically troponin T, troponin I and troponin C) found associated with actin in muscle thin filaments; involved in calcium regulation of muscle contraction.
Identifier: GO:0005861
Parent terms: is a protein-containing complex; part of striated muscle thin filament
Child terms with annotated genes: cardiac Troponin complex (3)
Aspect: cellular component
Evidence codes: IBA biological aspect of ancestor; IEA electronic annotation

Genes annotated directly (1):
- PVALEF (parvalbumin like EF-hand containing): part of, IBA

Genes annotated directly: part of, IEA (4):
- TNNC1 (troponin C1, slow skeletal and cardiac type)
- TNNI1 (troponin I1, slow skeletal type)
- TNNI2 (troponin I2, fast skeletal type)
- TNNT3 (troponin T3, fast skeletal type)

Genes annotated directly: part of, IEA; IBA (4):
TNNC2, TNNI3, TNNT1, TNNT2
